GO term: mitochondrial translation
Species: Gallus gallus
Database: Gene Ontology annotations
Description: The chemical reactions and pathways resulting in the formation of a protein in a mitochondrion. This is a ribosome-mediated process in which the information in messenger RNA (mRNA) is used to specify the sequence of amino acids in the protein; the mitochondrion has its own ribosomes and transfer RNAs, and uses a genetic code that differs from the nuclear code.
Identifier: GO:0032543
Synonyms: mitochondrial protein anabolism; mitochondrial protein biosynthesis; mitochondrial protein formation; mitochondrial protein synthesis; mitochondrial protein translation
Parent terms: is a translation; part of mitochondrial gene expression
Child terms with annotated genes: mitochondrial translational initiation (2); mitochondrial translational elongation (6); mitochondrial translational termination (3); tRNA aminoacylation for mitochondrial protein translation (7)
Aspect: biological process
Evidence codes: IBA biological aspect of ancestor; IEA electronic annotation; ISS sequence or structural similarity

Genes annotated directly (4):
- MRPS7 (mitochondrial ribosomal protein S7): involved in, ISS
- MRPL43 (mitochondrial ribosomal protein L43): involved in, IEA; IBA
- PTCD3 (pentatricopeptide repeat domain 3): involved in, IEA; IBA
- TUFM (mitochondrial translation elongation factor Tu): involved in, ISS

Genes annotated directly: involved in, IEA (4):
FASTKD2 MRPS35 A0A8V0XMD7 CHCHD1

Genes annotated directly: involved in, IBA (13):
- HARS1 (histidyl-tRNA synthetase 1)
- HARS2 (histidyl-tRNA synthetase 2, mitochondrial)
- IARS2 (isoleucyl-tRNA synthetase 2, mitochondrial)
- LARS2 (leucyl-tRNA synthetase 2, mitochondrial)
- LOC121107538 (mitochondrial ribosomal protein L9)
- MRPL16 (mitochondrial ribosomal protein L16)
- MRPL17 (mitochondrial ribosomal protein L17)
- MRPL2 (mitochondrial ribosomal protein L2)
- MRPL21 (mitochondrial ribosomal protein L21)
- MRPL23 (mitochondrial ribosomal protein L23)
- MRPL32 (mitochondrial ribosomal protein L32)
- MRPL47 (mitochondrial ribosomal protein L47)
- RARS2 (arginyl-tRNA synthetase 2, mitochondrial)

Genes annotated directly: involved in, IBA; IEA (7):
GATB, GATC, GFM2, MRPS14, MRPS34, QRSL1, TPD52

Further genes annotated to more specific terms (16):
- GFM1 (G elongation factor mitochondrial 1)
- MTRFR (mitochondrial translation release factor in rescue)
- MTIF2 (mitochondrial translational initiation factor 2)
- SARS2 (seryl-tRNA synthetase 2, mitochondrial)
- MTRES1 (mitochondrial transcription rescue factor 1)
- MRPL44 (mitochondrial ribosomal protein L44)
- A0A8V1AAU9
- AARS2 (alanyl-tRNA synthetase 2, mitochondrial)
- YARS2 (tyrosyl-tRNA synthetase 2)
- LOC101750690 (tryptophan--tRNA ligase, mitochondrial-like)
- EARS2 (glutamyl-tRNA synthetase 2, mitochondrial)
- DARS2 (aspartyl-tRNA synthetase 2, mitochondrial)
- MTRF1 (mitochondrial translation release factor 1)
- MTIF3 (mitochondrial translational initiation factor 3)
- MRPL58 (mitochondrial ribosomal protein L58)
- MTRF1L (mitochondrial translational release factor 1 like)
